Organism: Rattus norvegicus
Source: Rat Genome Database, Mammalian Phenotype annotations

Genes whose perturbation gives this phenotype (1):
- Cdk4 (cyclin-dependent kinase 4): PMID:12070150

Further genes annotated to more specific terms (13):
- Apc (APC regulator of WNT signaling pathway)
- Brca2 (BRCA2, DNA repair associated)
- Cdkn1b (cyclin-dependent kinase inhibitor 1B)
- Cdkn2a (cyclin-dependent kinase inhibitor 2A)
- Cdkn2b (cyclin-dependent kinase inhibitor 2B)
- Cited2 (Cbp/p300 interacting transactivator with ED-rich tail 2)
- Erbb2 (erb-b2 receptor tyrosine kinase 2)
- Msh6 (mutS homolog 6)
- Nme2 (NME/NM23 nucleoside diphosphate kinase 2)
- Rag2 (recombination activating 2)
- Serpine1 (serpin family E member 1)
- Shc1 (SHC adaptor protein 1)
- Tp53 (tumor protein p53)

Phenotype: neoplasm
the observable morphological and physiological characteristics of  a benign or malignant tissue growth resulting from uncontrolled cell proliferation in a mammalian organism that are manifested through development and lifespan
Identifier: MP:0002006
Parent terms: is a mammalian phenotype
Child terms with annotated genes: abnormal tumor susceptibility (10); abnormal tumor pathology (3)
